Organism: Homo sapiens
Source: Harmonizome dataset GO Biological Process Annotations 2015
Set type: biological process

Genes (650):
ACIN1, ACTC1, ADAM15, ADAMTSL4, ADD1, ADORA2A, ADRA1A, ADRB1, AHR, AIFM1, AIM2, AIMP1, AIMP2, AKT1, AKT2, AKTIP, ALDOC, ALOX15B, APAF1, APBB1, APC, API5, APIP, APLP1, APP,
AQP2, AREL1, ARF6, ARHGAP10, ARHGEF6, ASAH2, ATCAY, ATG4D, ATG5, ATM, ATN1, AVEN, AXIN1, BABAM2, BAD, BAG1, BAK1, BAX, BBC3, BCAP29, BCAP31, BCL10, BCL2, BCL2L1, BCL2L11,
BCL2L13, BCL2L14, BCL2L15, BCL7C, BCLAF1, BEX2, BFAR, BID, BIK, BIRC2, BIRC6, BIRC8, BLID, BMF, BMX, BNIP1, BNIP2, BNIP3, BNIPL, BOK, BRCA1, BRMS1, BUB1, BUB1B, C1D,
C1QBP, C3orf38, C5AR1, C6orf120, CAAP1, CADM1, CAPN10, CAPN3, CARD14, CARD6, CASP1, CASP10, CASP2, CASP3, CASP4, CASP5, CASP6, CASP7, CASP8, CASP9, CCAR1, CCN1, CD14, CD2, CD5L,
CDCA7, CDH1, CDIP1, CDK1, CDK11A, CDK11B, CDK5, CFLAR, CHI3L1, CHIA, CIAPIN1, CIB1, CIDEA, CIDEB, CIDEC, CITED1, CKAP2, CLC, CLIC4, CLPTM1L, CLSPN, COL4A3, COMP, CRYAB, CSE1L,
CSNK2A2, CSRNP1, CSRNP2, CSRNP3, CTNNB1, CTNNBL1, CTSC, CTSL, CXCR3, CXCR4, CYCS, CYFIP2, DAB2, DAB2IP, DAD1, DAP, DAPK1, DAPK2, DAPK3, DAPL1, DAXX, DBNL, DCC, DDIAS, DDX41,
DFFA, DFFB, DHCR24, DIABLO, DLC1, DMPK, DNAAF10, DNAJA3, DNASE1, DNM1L, DOCK1, DPF1, DPF2, DRAM1, DRAM2, DSG1, DSG2, DSG3, DSP, DUSP22, DYNLL1, DYNLL2, E2F1, E2F2, EAF2,
EBAG9, ECSCR, EDAR, EFNA5, EGLN3, EI24, EIF5A, ELMO1, ELMO2, ELMO3, EMC4, EP300, EPB41L3, EPO, ERBB3, ERCC2, ERCC3, ESPL1, EVA1A, FADD, FAF1, FAIM, FAIM2, FAM162A, FAM32A,
FAM3B, FAP, FAS, FASLG, FBXO10, FEM1B, FGF4, FGF8, FGFR2, FKBP8, FNTA, FOXO1, FXR1, FZD5, G2E3, GADD45A, GADD45B, GADD45G, GAPDH, GAS2, GDF6, GHITM, GJA1, GJB6, GLI3,
GLRX2, GML, GNB1, GNGT1, GPR65, GRAMD4, GREM1, GRIK2, GRK5, GSDMA, GSDME, GSN, GULP1, GZMA, GZMB, GZMH, GZMM, H1-0, HAND2, HCAR2, HINT2, HIP1, HIPK1, HIPK3, HMGB1,
HMGB2, HRK, HTATIP2, HTT, IAPP, IER3, IFNA2, IFNG, IFT57, IGFBP3, IKBKG, IL17A, IL19, IL1A, IL1B, IL24, IL2RA, IL6, ING4, INPP5D, IRF1, IRF3, ITCH, ITGB2, JADE1,
JAG2, JAK2, KANK2, KCNIP3, KIF1B, KLF11, KLLN, KMT2A, KPNA1, KPNB1, KRT18, KRT20, KRT8, LALBA, LEF1, LGALS1, LGALS13, LGALS14, LGALS16, LIG4, LITAF, LMNA, LMNB1, LMTK1, LRP5,
LTA, LTBR, LY86, MAGEH1, MAGI3, MAL, MAP1S, MAP2K4, MAP2K6, MAP2K7, MAP3K1, MAP3K10, MAP3K7, MAP3K8, MAP3K9, MAPK1, MAPK14, MAPK3, MAPK8, MAPT, MAX, MECOM, MEF2A, MEF2C, MEF2D,
MELK, MFN2, MIEN1, MINDY3, MRPL41, MRPS30, MTCH2, MTFP1, MX1, MYC, MYO18A, MZB1, NAE1, NCF1, NCKAP1, NEK6, NFKB1, NFKBIA, NGB, NGF, NISCH, NKX2-5, NLRP1, NLRP3, NME3,
NME6, NMT1, NOA1, NOC2L, NOD1, NOTCH1, NOTCH2, NOX5, NTN1, NUAK2, NUDT2, OCLN, OGT, OPA1, PACS2, PAEP, PAK1, PAK2, PAK4, PAK5, PAK6, PAWR, PAX3, PCSK9, PDCD1,
PDCD2, PDCD4, PDCD6IP, PDCD7, PDCL3, PDE1B, PEA15, PEG10, PEG3, PHLDA1, PHLDA2, PHLPP1, PIGT, PIK3CG, PIM1, PIM3, PKN2, PKP1, PLAGL1, PLEC, PLEKHF1, PLK3, PLK5, PLSCR1, PLSCR3,
PMAIP1, POLB, POLR2G, POU4F3, PPARD, PPID, PPP1R13L, PPP1R15A, PPP2CA, PPP2R1A, PPP2R1B, PPP2R2B, PPP3CC, PPP3R1, PRAME, PRELID1, PRF1, PRKCB, PRKCD, PRKCE, PRKCQ, PRKD1, PRUNE2, PSEN1, PSMA1,
PSMA2, PSMA3, PSMA4, PSMA5, PSMA6, PSMA7, PSMA8, PSMB1, PSMB10, PSMB11, PSMB2, PSMB3, PSMB4, PSMB5, PSMB6, PSMB7, PSMB8, PSMB9, PSMC1, PSMC2, PSMC3, PSMC4, PSMC5, PSMC6, PSMD1,
PSMD10, PSMD11, PSMD12, PSMD13, PSMD14, PSMD2, PSMD3, PSMD4, PSMD5, PSMD6, PSMD7, PSMD8, PSMD9, PSME1, PSME2, PSME3, PSME4, PSMF1, PTEN, PTK2, PTK2B, PTPN6, PTRH2, PUF60, PYCARD,
RABEP1, RAD21, RAF1, RALB, RASSF5, RASSF6, RASSF7, RB1, RBM5, RFK, RHBDD1, RHOB, RIPK1, RIPK2, RMDN3, RNF130, RNF144B, RNF152, RNF216, ROBO2, ROCK1, RPS27A, RPS3, RPS6, RPS6KA2,
RPS6KB1, RRAGA, RRAGC, RTKN, RTN3, RTN4, RYBP, RYR2, S100A14, SAP30BP, SATB1, SCN2A, SCRIB, SEMA3A, SEMA6A, SEPTIN4, SFN, SFRP5, SGK1, SGMS1, SH3GLB1, SH3KBP1, SHB, SHC4, SHF,
SIAH1, SIX1, SIX3, SLC25A6, SLC5A11, SLC5A8, SLC75A1, SLIT2, SLIT3, SLK, SLTM, SMNDC1, SPI1, SPIN2B, SPTAN1, SRA1, STAT1, STEAP3, STING1, STK11, STK17A, STK17B, STK24, STK25, STK26,
STK3, STK4, STPG1, SUDS3, SULF1, TAOK2, TAX1BP1, TBX1, TCHP, TCIM, TCTN3, TFDP1, TGFBR1, TGFBR2, THOC1, THOC6, TIA1, TIAL1, TJP1, TJP2, TLR2, TMBIM4, TMEM102, TMEM214, TMEM219,
TNF, TNFAIP1, TNFAIP3, TNFRSF10A, TNFRSF10B, TNFRSF10C, TNFRSF10D, TNFRSF11B, TNFRSF18, TNFRSF19, TNFRSF21, TNFRSF25, TNFRSF6B, TNFRSF9, TNFSF10, TNFSF14, TNFSF8, TNFSF9, TNIP2, TNS4, TOX3, TP53, TP53AIP1, TP53INP1, TP63,
TPX2, TRADD, TRAF1, TRAF2, TRAF3, TRAF3IP2, TRAF4, TRAF5, TRAF7, TRAIP, TRIM35, TRIM39, TRIM69, TSPO, UBA52, UBB, UBC, UBE2D3, UBE2Z, UNC13B, UNC5C, UNC5D, USP17L1, USP17L2, USP17L3,
USP17L5, VDAC1, VIM, WNT7B, XAF1, XBP1, XIAP, YARS1, YWHAB, YWHAE, YWHAG, YWHAH, YWHAQ, YWHAZ, ZBTB16, ZC3H12A, ZC3H8, ZDHHC16, ZFAND6, ZFP36L1, ZMAT3, ZNF385A, ZNF443, ZPR1, ZSWIM2

Gene list: apoptotic process
A programmed cell death process which begins when a cell receives an internal (e.g. DNA damage) or external signal (e.g. an extracellular death ligand), and proceeds through a series of biochemical events (signaling pathway phase) which trigger an execution phase. The execution phase is the last step of an apoptotic process, and is typically characterized by rounding-up of the cell, retraction of pseudopodes, reduction of cellular volume (pyknosis), chromatin condensation, nuclear fragmentation (karyorrhexis), plasma membrane blebbing and fragmentation of the cell into apoptotic bodies. When the execution phase is completed, the cell has died. (Gene Ontology, GO_0006915)
Link: http://amigo.geneontology.org/amigo/term/GO:0006915
